Organism: Mus musculus
Source: Alliance of Genome Resources disease annotations
Evidence codes: IEA electronic annotation; TAS traceable author statement

Associated genes (1):
- Pou4f3 (POU domain, class 4, transcription factor 3): implicated, TAS (Pou4f3<tm1Wagq>) PMID:32970669 | implicated via orthology, IEA based on POU4F3 (Hsa)

Shown not to apply (1):
- Pou4f3 : not implicated, TAS (Pou4f3<tm1Rsd>) PMID:10452377

Disease: autosomal dominant nonsyndromic deafness 15
An autosomal dominant nonsyndromic deafness that is characterized by postlingual onset with high frequency progressive hearing loss and has material basis in mutation in the POU4F3 gene on chromosome 5q32.
Identifier: DOID:0110546
Synonyms: autosomal dominant deafness 15; autosomal dominant deafness 52; autosomal dominant nonsyndromic deafness 52; AUTOSOMAL DOMINANT NONSYNDROMIC HEARING LOSS 15; DEAFNESS, AUTOSOMAL DOMINANT 42; DFNA15
Parent terms: is a autosomal dominant nonsyndromic deafness
